Gene list: reactive oxygen species biosynthetic process
Species: Homo sapiens
Database: Harmonizome dataset GO Biological Process Annotations 2015
Description: The chemical reactions and pathways resulting in the formation of reactive oxygen species, any molecules or ions formed by the incomplete one-electron reduction of oxygen. (Gene Ontology, GO_1903409)
Link: http://amigo.geneontology.org/amigo/term/GO:1903409
Set type: biological process

Genes (25):
- AKT1 (AKT serine/threonine kinase 1)
- ARG2 (arginase 2)
- CYBA (cytochrome b-245 alpha chain)
- CYBB (cytochrome b-245 beta chain)
- CYP1A1 (cytochrome P450 family 1 subfamily A member 1)
- CYP1A2 (cytochrome P450 family 1 subfamily A member 2)
- CYP1B1 (cytochrome P450 family 1 subfamily B member 1)
- DDAH2 (DDAH family member 2, ADMA-independent)
- DUOX1 (dual oxidase 1)
- GBF1 (golgi brefeldin A resistant guanine nucleotide exchange factor 1)
- GCH1 (GTP cyclohydrolase 1)
- GCHFR (GTP cyclohydrolase I feedback regulator)
- MAOB (monoamine oxidase B)
- MPO (myeloperoxidase)
- NCF1 (neutrophil cytosolic factor 1)
- NOS1 (nitric oxide synthase 1)
- NOS2 (nitric oxide synthase 2)
- NOS3 (nitric oxide synthase 3)
- NQO1 (NAD(P)H quinone dehydrogenase 1)
- P2RX4 (purinergic receptor P2X 4)
- RORA (RAR related orphan receptor A)
- SLC7A2 (solute carrier family 7 member 2)
- SOD1 (superoxide dismutase 1)
- SOD2 (superoxide dismutase 2)
- SPR (sepiapterin reductase)
